ZNF529 (zinc finger protein 529)
Homo sapiens, ChEA3 tissue library, fibroblast

Content: genes co-expressed with the factor in samples of this tissue

Co-expressed genes (300):
RP11-307A17.2, FAM221A, TSLIG3C, TERB1, CEACAM22P, MYLK3, HELB, TCF23, PRRG4, DNAAF1, FAM47E, C2orf81, ABHD1, ARHGAP15, ZNF345, RP11-536C10.3, WHAMMP3, EYS, IYD, IKZF3, GYG2P1, PCDHA4, TMEM266, RP11-153M7.3, SPATA6L,
ADGRG2, SACK1F, NOS1, MCF2L2, FRRS1L, CFAP69, TRIM73, HAMP, PDE6A, RASSF6, RPS6KA5, SFXN2, C4BPB, CFAP107, AC156455.2, CTB-134H23.3, ANKLE1, RNF125, ZNF169, AKR1B15, ATP10B, PGM5P2, ZNF793, PSPN, MDM4,
N4BP2L2, WHAMMP2, CTC-281F24.3, TNFRSF9, CA5A, SPN, ZNF556, CLEC7A, RICTOR, HTN1, CFAP221, MPV17L, RP11-466F5.6, PTCHD1, RPS6KL1, ZNF471, PTPN7, L2HGDH, STK3, AC110926.4, SGSM1, AP002962.1, MRPS17P1, SLC26A8, CTCFL,
SLFN12L, ZFP14, STMND1, ZNF674, HERC2P5, RP5-1000K24.2, CATSPERB, RSPH10B, NIBAN3, TTYH1, TMEM105, TCAF2, KCNB1, ACOT11, RSPH10B2, CCDC88B, GADL1, WNT9B, HERC2P8, ZNF506, ACSM2A, TRAPPC3L, PCDHGA8, ST18, FCAR,
DCDC1, RP11-74M13.4, CCDC122, NLRP12, SERPINA10, UNC80, KLRD1, REXO1L1P, SEC14L4, CDH17, CFAP97D1, CYP2B7P, ZNF519, ELMOD3, YWHAQP5, HRH4, GOLGA2P5, CIROZ, VSIG1, CCDC144A, NOS2P3, FAM186A, RTBDN, MYO1F, ZC3H12D,
CR1, FAM227A, DMAC2L, MEFV, CYP46A1, ZNF675, ZNF557, LRIG2, CYP1A2, SLC14A2, KCNJ14, TMEM192, GMFG, HYAL4, CCDC200, MBD5, SCAI, TPH2, SFTPB, XKR9, CA6, GNRHR2, ATP1B4, ATP1A4, ARL11,
POU2AF1, TRPM8, MYO15A, FAM153B, LY9, CCDC30, OR4A14P, CD84, GGT6, METTL2B, PRR19, NAIP, ZNF835, SRGAP3, COL28A1, ODF2L, NCMAP, GALR1, EPB41L4A, RP11-231P20.2, CCL28, MDS2, RP11-583F2.1, RP11-484L7.2, FBXL20,
PAAF1, ZNF8, RDH16, CCDC144BP, LRRC57, SCAND2P, AC018880.2, CARF, MYCBPAP, KRT42P, ZNF562, TBC1D27P, PPP5D1P, ZNF442, KIF6, SYNE4, RIN2, FCRL2, LINC02898, CCDC125, ANKRD36BP2, ZNF843, CSNK1A1, CHN2, STRC,
TAF8, TVP23C, DPYSL5, STK33, KIR3DX1, DGKB, SLC11A1, NOTCH4, TASL, TRPM6, TMC2, NIM1K, SLC71A3P, TRIM58, ZNF382, ZC3H11D, CYB5R5, SCML4, TLCD3B, BRDT, RP1L1, SLC52A3, NR1I3, RGPD5, LRMDA,
ACACB, ZNF383, ZNF587, LAIR1, NXNL2, SHPRH, ZKSCAN3, TECRL, FAM228B, OPRD1, CABP4, CRYZL1, ZNF665, TIGD1, GABRG3, ZBTB25, C9orf85, ONECUT3, OPHN1, ARID5B, SMAD2, NTRK3, ACOXL, RP11-382D8.5, IL23R,
TMPRSS11BNL, BICC1, CACNB4, ZNF785, TOR1AIP2, MZB1, VAV1, SLC60A2, RP11-551L14.4, WBP2NL, LYRM7, DCUN1D1, LDHAL6CP, SIDT1, RP11-586D19.1, PLIN5, CEACAM1, SYTL1, KLK10, ADGRD2, GK5, SIGLEC10, RP11-566K19.12, ANKRD45, AC008072.1,
UBE2Q2P2, SLC19A3, SLC47A1, MAGEB10, GLIPR1L2, RPS6P20, ZNF713, MIER1, ZNG1A, SRL, NUP42, ADAM32, CYP4F8, CCL22, RAB3D, TBC1D32, ASPA, ADH4, HSPE1P10, RP11-480I12.9, POTEC, DHODH, PKD1L2, DUOX1, TLK1
